# Homocarnosinosis

Organism: Homo sapiens
Source: SMPDB, Enrichment Map gene sets

Genes (22):
- GSR (glutathione-disulfide reductase)
- GAD1 (glutamate decarboxylase 1)
- ABAT (4-aminobutyrate aminotransferase)
- GCLM (glutamate-cysteine ligase modifier subunit)
- GNPNAT1 (glucosamine-phosphate N-acetyltransferase 1)
- GOT2 (glutamic-oxaloacetic transaminase 2)
- ALDH5A1 (aldehyde dehydrogenase 5 family member A1)
- GLUD1 (glutamate dehydrogenase 1)
- PPAT (phosphoribosyl pyrophosphate amidotransferase)
- GLS2 (glutaminase 2)
- GFPT1 (glutamine--fructose-6-phosphate transaminase 1)
- GLUL (glutamate-ammonia ligase)
- CAD (carbamoyl-phosphate synthetase 2, aspartate transcarbamylase, and dihydroorotase)
- QARS1 (glutaminyl-tRNA synthetase 1)
- GCLC (glutamate-cysteine ligase catalytic subunit)
- ALDH4A1 (aldehyde dehydrogenase 4 family member A1)
- NAGK (N-acetylglucosamine kinase)
- CPS1 (carbamoyl-phosphate synthase 1)
- EARS2 (glutamyl-tRNA synthetase 2, mitochondrial)
- GSS (glutathione synthetase)
- GPT (glutamic--pyruvic transaminase)
- GMPS (guanosine monophosphate synthase)

Identifier: SMP0000385
